# Alsahan-Harris syndrome

Organism: Danio rerio
Source: Alliance of Genome Resources disease annotations
Evidence codes: IEA electronic annotation

A ciliopathy characterized by severe brain defects, including holoprosencephaly and anencephaly, ocular defects including microphthalmia/anophthalmia and cyclopia that has material basis in homozygous or compound heterozygous mutation in the TBC1D32 gene on chromosome 6q22.

Associated genes (1):
- tbc1d32 (TBC1 domain family, member 32): implicated via orthology, IEA based on TBC1D32 (Hsa)

Identifier: DOID:0070787
Synonyms: ALHAS
Parent terms: is a autosomal recessive disease; is a ciliopathy
